putrescine transport
Rattus norvegicus, Gene Ontology annotations

The directed movement of putrescine into, out of or within a cell, or between cells, by means of some agent such as a transporter or pore. Putrescine is 1,4-diaminobutane, the polyamine formed by decarboxylation of ornithine and the metabolic precursor of spermidine and spermine.

Identifier: GO:0015847
Parent terms: is a polyamine transport
Aspect: biological process
Evidence codes: IEA electronic annotation; ISO sequence orthology; ISS sequence or structural similarity

Genes annotated directly (5):
- Atp13a3 (ATPase 13A3): involved in, IEA
- Slc22a1 (solute carrier family 22 member 1): involved in, ISS; IEA; ISO
- Slc22a2 (solute carrier family 22 member 2): involved in, ISS; ISO
- Slc45a4 (solute carrier family 45, member 4): involved in, IEA
- Slc47a1 (solute carrier family 47 member 1): involved in, ISS; ISO
